microRNA set: positive regulation of MAP kinase activity (GO:0043406)
Species: Rattus norvegicus
Database: miEAA, GO Annotations indirect mature

microRNAs (15):
rno-let-7a-5p, rno-miR-107-3p, rno-miR-146a-5p, rno-miR-150-5p, rno-miR-181c-5p, rno-miR-193b-3p, rno-miR-195-5p, rno-miR-199a-5p, rno-miR-203a-3p, rno-miR-214-3p, rno-miR-25-3p, rno-miR-27a-3p, rno-miR-29a-3p, rno-miR-29b-3p, rno-miR-92b-3p
